Gene list: THEMIS+ VILL+ Layer 5 Glutamatergic Neuron CL0000679
Species: Homo sapiens
Database: Enrichr library Azimuth Cell Types 2021
Set type: marker genes of a cell type
Resource: https://azimuth.hubmapconsortium.org/

Genes (10):
- CDH6 (cadherin 6)
- DACH1 (dachshund family transcription factor 1)
- FAP (fibroblast activation protein alpha)
- LRP1B (LDL receptor related protein 1B)
- NELL1 (neural EGFL like 1)
- NPFFR2 (neuropeptide FF receptor 2)
- SAMD5 (sterile alpha motif domain containing 5)
- THEMIS (thymocyte selection associated)
- TNC (tenascin C)
- VILL (villin like)
